Myoclonic Epilepsy Of Lafora
Homo sapiens, Enrichr library Reactome Pathways 2024

Set type: genes taking part in a curated pathway
Resource: https://reactome.org/download-data

Genes (9):
EPM2A GYG1 GYS1 NHLRC1 PPP1R3C RPS27A UBA52 UBB UBC
